Extrinsic apoptosis suppressors, FerrDb: gene and evidence
Organism: Homo sapiens

NOS3: GOBP: negative regulation of extrinsic apoptotic signaling pathway [NOS3 inhibits Extrinsic-apoptosis; go]
HMOX1: GOBP: negative regulation of extrinsic apoptotic signaling pathway [HMOX1 inhibits Extrinsic-apoptosis; go]
GSTP1: GOBP: negative regulation of extrinsic apoptotic signaling pathway [GSTP1 inhibits Extrinsic-apoptosis; go]
GDNF: GOBP: negative regulation of extrinsic apoptotic signaling pathway [GDNF inhibits Extrinsic-apoptosis; go]
COL2A1: GOBP: negative regulation of extrinsic apoptotic signaling pathway [COL2A1 inhibits Extrinsic-apoptosis; go]
PF4: GOBP: negative regulation of extrinsic apoptotic signaling pathway [PF4 inhibits Extrinsic-apoptosis; go]
SRC: GOBP: negative regulation of extrinsic apoptotic signaling pathway [SRC inhibits Extrinsic-apoptosis; go]
NRG1: GOBP: negative regulation of extrinsic apoptotic signaling pathway [NRG1 inhibits Extrinsic-apoptosis; go]
MAPK7: GOBP: negative regulation of extrinsic apoptotic signaling pathway [MAPK7 inhibits Extrinsic-apoptosis; go]
RAF1: GOBP: negative regulation of extrinsic apoptotic signaling pathway [RAF1 inhibits Extrinsic-apoptosis; go]
RNF34: GOBP: negative regulation of extrinsic apoptotic signaling pathway [RNF34 inhibits Extrinsic-apoptosis; go]
NRP1: GOBP: negative regulation of extrinsic apoptotic signaling pathway [NRP1 inhibits Extrinsic-apoptosis; go]
TERT: GOBP: negative regulation of extrinsic apoptotic signaling pathway [TERT inhibits Extrinsic-apoptosis; go]
TCF7L2: GOBP: negative regulation of extrinsic apoptotic signaling pathway [TCF7L2 inhibits Extrinsic-apoptosis; go]
SCG2: GOBP: negative regulation of extrinsic apoptotic signaling pathway [SCG2 inhibits Extrinsic-apoptosis; go]
RFFL: GOBP: negative regulation of extrinsic apoptotic signaling pathway [RFFL inhibits Extrinsic-apoptosis; go]
RIPK1: GOBP: negative regulation of extrinsic apoptotic signaling pathway [RIPK1 inhibits Extrinsic-apoptosis; go]
PELI3: GOBP: negative regulation of extrinsic apoptotic signaling pathway [PELI3 inhibits Extrinsic-apoptosis; go]
PHIP: GOBP: negative regulation of extrinsic apoptotic signaling pathway [PHIP inhibits Extrinsic-apoptosis; go]
DDX3X: GOBP: negative regulation of extrinsic apoptotic signaling pathway [DDX3X inhibits Extrinsic-apoptosis; go]
TGFBR1: GOBP: negative regulation of extrinsic apoptotic signaling pathway [TGFBR1 inhibits Extrinsic-apoptosis; go]
ARHGEF2: GOBP: negative regulation of extrinsic apoptotic signaling pathway [ARHGEF2 inhibits Extrinsic-apoptosis; go]
HMGB2: GOBP: negative regulation of extrinsic apoptotic signaling pathway [HMGB2 inhibits Extrinsic-apoptosis; go]
UNC5B: GOBP: negative regulation of extrinsic apoptotic signaling pathway [UNC5B inhibits Extrinsic-apoptosis; go]
ITGA6: GOBP: negative regulation of extrinsic apoptotic signaling pathway [ITGA6 inhibits Extrinsic-apoptosis; go]
